# Lornoxicam Action Pathway

Organism: Mus musculus
Source: PathWhiz, Enrichment Map gene sets
Note: members projected from human orthologs

Genes (28):
- Cyp2e1 (cytochrome P450, family 2, subfamily e, polypeptide 1)
- Cyp2j6 (cytochrome P450, family 2, subfamily j, polypeptide 6)
- Tbxas1 (thromboxane A synthase 1, platelet)
- Cyp4a32 (cytochrome P450, family 4, subfamily a, polypeptide 32)
- Cyp4f15 (cytochrome P450, family 4, subfamily f, polypeptide 15)
- Cyp4f17 (cytochrome P450, family 4, subfamily f, polypeptide 17)
- Alox8 (arachidonate 8-lipoxygenase)
- Ltc4s (leukotriene C4 synthase)
- Ptgds (prostaglandin D2 synthase (brain))
- Ptgis (prostaglandin I2 (prostacyclin) synthase)
- Cbr1 (carbonyl reductase 1)
- Ptgs2 (prostaglandin-endoperoxide synthase 2)
- Prxl2b (peroxiredoxin like 2B)
- Akr1c18 (aldo-keto reductase family 1, member C18)
- Alox15 (arachidonate 15-lipoxygenase)
- Cyp2c65 (cytochrome P450, family 2, subfamily c, polypeptide 65)
- Ggt1 (gamma-glutamyltransferase 1)
- Cyp4f18 (cytochrome P450, family 4, subfamily f, polypeptide 18)
- Alox5 (arachidonate 5-lipoxygenase)
- Cyp2b10 (cytochrome P450, family 2, subfamily b, polypeptide 10)
- Alox12 (arachidonate 12-lipoxygenase)
- Lta4h (leukotriene A4 hydrolase)
- Ptges (prostaglandin E synthase)
- Ephx2 (epoxide hydrolase 2, cytoplasmic)
- Ptgs1 (prostaglandin-endoperoxide synthase 1)
- Cyp2u1 (cytochrome P450, family 2, subfamily u, polypeptide 1)
- Gpx1 (glutathione peroxidase 1)
- Alox12b (arachidonate 12-lipoxygenase, 12R type)

Identifier: PW000677
